microRNA set: SPIN4
Species: Homo sapiens
Database: miEAA, NPInter mature

microRNAs (12):
- hsa-miR-3163
- hsa-miR-4307
- hsa-miR-33a-3p
- hsa-miR-505-3p
- hsa-miR-944
- hsa-miR-4299
- hsa-miR-590-3p
- hsa-miR-607
- hsa-miR-4252
- hsa-miR-21-3p
- hsa-miR-126-3p
- hsa-miR-556-3p
